Organism: Homo sapiens
Source: MSigDB 2026.2.Hs, GO molecular function

Members (7):
WDR91 WASHC1 RUBCN WDR81 TRIM27 PIK3IP1 ATG14

Set: GOMF_PHOSPHATIDYLINOSITOL_3_KINASE_INHIBITOR_ACTIVITY
phosphatidylinositol 3-kinase inhibitor activity
Exact source: GO:0141039
